Organism: Rattus norvegicus
Source: miEAA, GO Annotations indirect mature

microRNAs (2):
- rno-miR-141-3p
- rno-miR-290

microRNA set: P-body (GO:0000932)
